# HPS3

Organism: Homo sapiens
Source: miEAA, NPInter precursor

microRNAs (3):
- hsa-mir-122
- hsa-mir-320a
- hsa-mir-421
